# ZNF653 (zinc finger protein 653)

Organism: Homo sapiens
Source: ChEA3 tissue library, colon
Content: genes co-expressed with the factor in samples of this tissue

Co-expressed genes (300):
CCDC22, KCNQ4, POLL, NRTN, ZNF628, TTLL11, PQBP1, PAXX, CFAP184, CAMK1, NANOS3, RFXANK, MAPRE3, RBMX2, FAH, H2BC19P, TMED1, MRPL14, ROM1, RP11-108F13.2, RP11-542C16.2, NCAPH2, NAP1L1P1, CYP2A7, FMO9P,
PRKRIP1, CLUL1, RIMKLBP1, PCDHA6, FBXO47, SVBP, ZMAT2, B4GALT7, TREM2, DDX54, RP11-101E3.5, FRG1FP, ZNF182, SAXO4, YJU2, TIMM44, WRAP73, THOC6, AKAP8L, NDUFAF8, EN1, HOXD12, UBE2J2, SCNN1D, CDC34,
FAM178B, PRR22, TMEM267, KLHL25, KB-226F1.4, MAP2K2, RP11-231P20.6, ANKRD34A, KRI1, SPOUT1, RAMAC, LRRC45, PTOV1, HMG20B, ARMC7, SAFB, FBXL9P, PPP1R14A, NOC4L, EIF1P3, ZNF205, ZNF446, CCDC124, XAB2, RP11-793H13.10,
FXR2, ZNF213, DDO, MAN1B1, CTD-3035D6.1, PACSIN3, B9D1, TPO, RHBDD3, EIF3G, HDAC10, PPFIA3, EIF5AP2, POMZP3, LRSAM1, CEP19, POLRMT, DLX3, RPS16, SUGT1P2, CXXC1, PRELID3A, SLC25A27, CTU1, MON1A,
DALRD3, ZNF598, PCSK4, FAAP20, DPH7, DBP, CCDC154, LMF2, ADAM11, MAP2K7, AOC4P, PPP4C, C1orf159, ZGLP1, FZR1, RBM10, HEXIM2, CUEDC2, APOO, NELFB, DCAF15, CA5BP1, NSMCE1, TEDC1, STX10,
PHRF1, CH17-385C13.2, CASTOR1, TMEM8B, YJEFN3, LIN37, LSM10, TRAPPC2L, EVA1B, GAS2L1, NUBP2, C17orf58, KLHL11, PFDN6, PAF1, ANKDD1A, SCARF2, DYNC1I1, MIB2, LAMTOR4, CACTIN, GET3, EEPD1, THAP4, LENG9,
ATP2A1, TLE6, H2BP2, AHDC1, TMPRSS11BNL, DDX39A, ZDHHC1, RFNG, TMEM86B, ECSIT, ASIC3, PLA2G4B, KATNB1, DNAJB12, NSUN5, DDRGK1, NFKBIL1, WBP2, USP20, SLX9, SPRN, THOP1, CTNS, SARS2, PRICKLE4,
SNAPC4, MYPOP, MRM3, RP11-51L5.5, SELENOO, KEAP1, MAP9, MLST8, ADPRS, LZTR1, CLASRP, UBE2M, STK25, ZNF335, UQCC2, AP2M1, UCN, LYG1, CATSPER3, RASGEF1C, PIH1D1, MAP7D1, PACSIN1, PTDSS2, TNFSF12,
SNRPD2, PDRG1, HYI, RP11-488C13.1, CTB-50L17.10, ITGB1BP2, KAT5, MTFP1, TRMT1, ZNF593, MBD3, TRIM47, DEXI, BRAT1, ACD, DLGAP3, PLA2G5, NMRAL1, SURF2, DIABLO, GTF2F1, BRF1, AMZ2P1, INTS9, PIDD1,
TOP1MT, RPL28, NDOR1, CEP131, CHID1, TMEM151A, TARBP2, PNPLA6, RNF220, RPL38, SLC2A8, CTD-2207O23.12, USF2, FGD1, SLC66A1, SAMD1, STUB1, PPP1R12C, MYOT, SPRR2C, ZNF833P, KLC2, RBAK-RBAKDN, OR2AQ1P, RP11-368E13.1,
CNTROB, ELP5, TRIR, PRCC, B4GAT1, MYL5, GPX4, PANK4, P2RY11, INAFM1, PPP1R35, YBX3, STX4, ATXN7L2, RANGAP1, GMEB2, EVA1C, PKIG, ADCY3, PARL, SCX, FBRSL1, TSEN54, HRAS, AURKAIP1,
POLD1, EXOSC4, MRPL28, MRPL38, RP11-12K11.1, FBF1, PUF60, MAF1, TJAP1, GPS1, NEFH, CTD-2510F5.6, TCEA2, CENPBD2P, FAM229A, BTBD2, PTMS, DPH2, GU182343.7, FBXL15, RP11-72M10.2, RP11-435O11.5, MIER2, CCDC102A, FANCE
